# adenine biosynthetic process

Organism: Candida tropicalis MYA-3404
Source: Gene Ontology annotations
Aspect: biological process
Evidence codes: IEA electronic annotation

The chemical reactions and pathways resulting in the formation of adenine, 6-aminopurine, one of the five main bases found in nucleic acids and a component of numerous important derivatives of its corresponding ribonucleoside, adenosine.

Genes annotated directly: acts upstream of or within, IEA (6):
ADE8, GRF10, ADE5,7, BAS1, ADE1, ADE2

Further genes annotated to more specific terms (1):
APT1

Identifier: GO:0046084
Synonyms: adenine anabolism; adenine biosynthesis; adenine formation; adenine synthesis
Parent terms: is a purine nucleobase biosynthetic process; is a adenine metabolic process
Child terms with annotated genes: adenine salvage (1)
